PMC5495571-elife-25217-fig1-data1.xlsx-up In AP Flow-Gene
Homo sapiens, Enrichr library Rummagene signatures

Study: PMC5495571
Set type: gene sets mined from supplementary tables of open-access papers
Resource: https://rummagene.com/

Labelled up (1908):
A2M AAGAB AARS1 ABCA3 ABCA7 ABCB1 ABCB6 ABCC1 ABCC4 ABCC5 ABCF1 ABHD11 ABHD16A ABHD16B ABHD17B ABHD4 ABHD6 ABI3 ABR ACAA1 ACACA ACAP3 ACAT1 ACCS ACKR4
ACLY ACOT1 ACOT2 ACOT7 ACP5 ACSL5 ACTN1 ACTR2 ADAM15 ADAM17 ADAM19 ADAMTS1 ADAMTS4 ADAMTS6 ADAMTS7 ADAMTSL1 ADAR ADARB1 ADCY4 ADCY9 ADD1 ADGRA2 ADGRG1 ADI1 ADPRH
ADRB2 AFAP1L2 AFDN AFF1 AFTPH AGPAT2 AGPAT4 AGRN AHCYL2 AHNAK AHNAK2 AHRR AIDA AIF1L AKAP1 AKAP13 AKR1B1 AKR1C1 AKR1C2 AKR1C3 AKR1C4 ALAS1 ALCAM ALDH1A2 ALDH3A1
ALDH3A2 ALDH4A1 ALG6 ALS2CL AMD1 AMDHD2 AMIGO2 AMOTL1 ANAPC2 ANKH ANKRD28 ANKRD33B ANKRD55 ANKS1A ANLN ANO5 ANPEP ANXA1 ANXA11 ANXA2 ANXA2P2 ANXA4 ANXA5 ANXA7 AOPEP
AP1M1 AP1S2 AP2A1 AP3M2 AP5S1 AP5Z1 APOE APOL1 APOL2 APOL3 APOL4 APOL6 APRT AQP1 AQP3 AQP5 AQP7 AQP7B AQP7P3 ARFGEF2 ARFRP1 ARHGAP17 ARHGAP20 ARHGAP23 ARHGAP27
ARHGAP31 ARHGAP6 ARHGDIA ARHGEF15 ARHGEF2 ARHGEF3 ARID1A ARID5A ARID5B ARL15 ARL4A ARL4D ARL6IP5 ARMC6 ARPC1B ARRB2 ARRDC1 ASAH1 ASAP3 ASB6 ASCC1 ASPM ASS1 ASXL2 ATAD2
ATG16L2 ATG2A ATG4A ATG9A ATG9B ATN1 ATOSB ATP11C ATP13A1 ATP13A2 ATP1A1 ATP1B3 ATP2B4 ATP5IF1 ATP6AP1 ATP6V0C ATP6V0D1 ATP6V0E2 ATP6V1H ATP8B1 ATP8B2 ATP9B ATPSCKMT AURKB AVPI1
B3GALNT2 B3GNT8 B4GALT1 B4GALT5 BACE1 BAHCC1 BAK1 BATF2 BAZ2A BBC3 BCAM BCAR3 BCAS3 BCAT1 BCL2L1 BCL2L12 BCL3 BCL9L BFSP1 BGN BHMT2 BIN1 BLOC1S2 BLTP2 BLTP3A
BLVRA BMAL2 BMERB1 BMF BMPER BORCS6 BRAT1 BRI3 BRICD5 BRMS1 BRPF1 BSG BST2 BTG2 BUB1B C1QTNF6 C2CD5 CA8 CADPS2 CALCRL CALHM2 CALHM5 CALML4 CAMK1 CAMKK1
CAMKK2 CAMTA2 CAPN1 CAPN11 CAPN15 CAPN2 CAPNS1 CAPRIN2 CARD10 CARD6 CARHSP1 CARMIL1 CASK CASKIN2 CASP7 CASTOR1 CAT CAV1 CAVIN1 CAVIN3 CBR1 CBR3 CBX2 CBX6 CC2D1A
CCDC124 CCDC134 CCDC6 CCDC69 CCDC85A CCDC85B CCDC88C CCDC9B CCM2 CCM2L CCNA2 CCNB1 CCND1 CCND3 CCNF CCPG1 CCRL2 CD276 CD320 CD34 CD40 CD47 CD52 CD59 CD79B
CD81 CD9 CDA CDC20 CDC25B CDC42EP2 CDC42EP4 CDC7 CDCA2 CDCA3 CDCA5 CDCA8 CDH11 CDH24 CDK1 CDK2AP2 CDK9 CDKN1A CDKN2C CDKN2D CDR2L CDT1 CDV3 CELF2 CEMIP2
CENPB CENPF CENPI CEP128 CEP170B CEP19 CEP55 CEP85 CFH CFLAR CFP CGNL1 CHCHD6 CHN1 CHRM3 CHST11 CHST12 CHST2 CHST3 CIC CITED4 CKAP2 CKAP2L CKS1B CLCN7
CLDN15 CLDN5 CLEC14A CLN3 CLPTM1 CLTA CLTB CLU CMKLR1 CNDP2 CNIH3 CNOT12 CNOT3 CNST COBLL1 COL17A1 COL6A1 COL8A1 COLGALT1 COMMD4 COPS8 COQ8A CORO1C CORO6 COTL1
COX14 CPNE2 CPNE8 CPPED1 CPTP CRACDL CRBN CRIP2 CRISPLD1 CRK CROT CRY2 CSF1 CSF2RB CSRP2 CST3 CSTB CTBP1 CTCF CTDP1 CTNS CTSA CTSD CTSH CTSL
CTSV CTTNBP2NL CUEDC1 CXCL1 CXCL2 CXCL3 CXXC5 CYB561D1 CYB5B CYB5R3 CYBRD1 CYFIP1 CYP1A1 CYP1B1 CYP2U1 CYP4X1 CYP51A1 CYRIB CYYR1 DAB2IP DAG1 DAP DAPK1 DARS2 DCUN1D2
DDIT4 DDRGK1 DDX24 DDX39A DDX3X DENND4B DENND5A DGCR6 DGCR6L DGKA DGKZ DHCR24 DHCR7 DHH DHX35 DHX9 DIAPH1 DIPK1B DIPK2B DKK2 DLGAP5 DMD DMTN DNAAF5 DNAI4
DNAJA1 DNAJB1 DNAJB4 DNAJC8 DNASE1L1 DNM3 DOCK11 DOCK6 DOK5 DOP1B DPEP1 DPF3 DPP9 DRAM1 DSTN DSTYK DTX3L DTX4 DTYMK DUSP1 DUSP14 DUSP18 DUSP19 DUSP23 DUSP3
DUSP5 DUSP7 DVL2 DYNC1H1 DYNC1I1 E2F1 E2F7 EBP EBPL ECE1 ECM1 ECSCR ECT2 EDEM2 EDIL3 EEA1 EFCAB14 EFHD2 EFNB1 EGLN2 EHBP1L1 EHD1 EHD2 EHD4 EID2
EID2B EIF2AK4 EIF4A3 EIF4E EIF4EBP2 ELF1 ELFN1 ELK1 ELK3 ELMO1 ELMO2 ELN ELOF1 ELOVL1 ELOVL6 ELP4 EMCN EMP1 EMP3 ENAH ENDOD1 ENPP4 ENSA ENTPD1 ENTREP3
EPAS1 EPHA2 EPHA4 EPHB4 EPHX1 EPN1 ERG28 ESAM ESS2 ESYT1 ESYT2 ETS1 ETS2 EVA1B EVA1C EXOC3L1 EXOC6B EXOSC8 EZH1 EZR F2RL3 FAABTP FADS1 FADS2 FAHD1
FAM107A FAM110D FAM124A FAM167B FAM171B FAM174C FAM222B FAM234A FAM53B FAM76A FARS2 FASN FAT4 FAXDC2 FBN1 FBXL15 FBXL18 FBXL5 FBXL7 FBXO3 FBXO31 FCHO2 FCSK FDFT1 FDPS
FDXR FEM1C FERMT3 FES FGD5 FGF2 FGR FHIP1B FIGNL2 FILIP1L FITM2 FKBP15 FKBP1B FKBP5 FLAD1 FLI1 FLII FLNC FLOT1 FLRT2 FLYWCH1 FMNL3 FN1 FNBP1 FNDC4
FNIP2 FOXJ2 FOXM1 FOXO3 FOXP1 FPGS FRMD4B FRMD8 FRMD8P1 FSCN1 FTH1 FTL FUCA1 FURIN FUT1 FXYD2 FXYD5 G3BP1 G6PC3 G6PD GABPA GADD45A GADD45G GADD45GIP1 GAK
GAS2L1 GAS6 GATA2 GATA6 GATAD2A GATAD2B GBA1 GBP1 GBP2 GBP3 GCH1 GCHFR GCKR GCLC GCLM GCNT2 GCOM1 GDAP1 GDF3 GET3 GFOD1 GFOD2 GFUS GGT5 GGTA1
GIMAP1 GIMAP6 GIMAP7 GINS3 GIPC1 GIT1 GJA4 GJD3 GLDC GLIPR2 GLIS2 GLIS3 GLMP GLRX GLRX2 GLT8D2 GLUD1 GLUD2 GMEB2 GMPR GNA14 GNAI2 GNB2 GNE GNG5
GNG5B GNL1 GOLM1 GOT1 GOT2 GPAT4 GPC1 GPD1L GPER1 GPHN GPNMB GPR137C GPR162 GPR17 GPR68 GPRC5A GPSM2 GPX3 GRB14 GRN GSDMC GSE1 GSN GSR GTF2I
GTSE1 GUK1 GULP1 H1-10 H1-5 H2AC12 H2AC20 H2AC4 H2AC8 H2AJ H2AX H2AZ1 H2BC11 H2BC13 H2BC18 H2BC5 H3C13 H3C14 H3C15 H3C2 H4C1 H4C11 H4C12 H4C13 H4C14
H4C15 H4C16 H4C2 H4C3 H4C4 H4C5 H4C6 H4C8 H4C9 HABP4 HACD2 HACL1 HAND2 HAPLN3 HARS1 HAT1 HCFC1 HCFC1R1 HCFC2 HDAC1 HDAC5 HEBP1 HECW2 HEG1 HELZ2
HERC6 HEXIM1 HEY2 HGF HIBCH HID1 HIF3A HIP1 HIPK2 HIPK3 HMCES HMGCR HMGXB3 HMOX1 HNRNPL HOXA2 HPCAL1 HPS1 HRCT1 HS3ST1 HS6ST1 HSP90AA1 HSP90AA4P HSPA12B HSPA1A
HSPA1B HSPA2 HSPA4L HSPB1 HSPB8 HSPBP1 HSPG2 HSPH1 HTRA1 HTRA3 HYAL1 HYAL2 HYAL3 HYCC1 ICAM1 ICAM2 ICMT ID1 IDE IDH1 IER2 IER5 IFFO1 IFFO2 IFI27
IFI27L1 IFI27L2 IFI30 IFI35 IFI44 IFI44L IFIH1 IFIT1 IFIT1B IFIT2 IFIT3 IFITM2 IFITM3 IFNAR1 IFT57 IGFBP4 IGFBP6 IKBKB IL15 IL18R1 IL1R1 IL6ST ILRUN INF2 INKA1
INKA2 INPP1 INPP5A INPP5E INPP5K INSIG1 INTS1 IPO13 IQGAP1 IQGAP3 IRAK3 IRF1 IRF2BP1 IRF2BPL IRF7 IRF9 ISG15 ITGA10 ITGA3 ITGA6 ITGA9 ITGB4 ITM2A ITPK1 ITPKB
ITPR2 ITPR3 ITPRID2 ITPRIP ITPRIPL2 JAG1 JAG2 JAK2 JDP2 JRK JUND KAT2B KCNK6 KCNN4 KCTD12 KCTD9 KDM3B KDM6A KDR KEAP1 KHK KIAA0513 KIAA0930 KIAA1671 KIF11
KIF14 KIF19 KIF1C KIF23 KIF26A KIFC1 KIFC3 KITLG KLC1 KLF10 KLF11 KLF13 KLF2 KLF3 KLF4 KLF8 KLF9 KLHDC9 KLHL13 KLHL5 KNSTRN KPNA2 KPNA3 KRAS KRI1
L3MBTL2 LACC1 LAMA5 LAMB3 LAMP1 LAP3 LARGE1 LARP6 LCN6 LDLR LDLRAP1 LDOC1 LETM1 LFNG LGALS3 LGALS9 LGALS9B LGALS9C LGALSL LGR4 LIG4 LIMA1 LIMK2 LIMS2 LLGL1
LLGL2 LMCD1 LMF2 LMNA LMNB2 LMO2 LMO7 LPCAT3 LPCAT4 LRFN3 LRFN4 LRP10 LRP11 LRP8 LRRC14 LRRC45 LRRC8A LRRC8C LRRFIP1 LSM4 LSS LTA4H LTBR LTC4S LURAP1L
LUZP1 LY6E LY6G5C LYAR LYL1 LYN LYPD5 LYST LYVE1 LZTS2 MAEA MALL MAMDC2 MAML1 MAMLD1 MAN1A1 MAN1C1 MAN2A2 MANSC1 MAP1B MAP1LC3B MAP1LC3B2 MAP2 MAP3K11 MAP3K5
MAP4K2 MAPK11 MAPK14 MAPKBP1 MARCKSL1 MARK2 MARVELD1 MBD3 MBOAT1 MCL1 MCM2 MCM4 ME1 MED16 MED27 MEF2A MEF2D MEI1 MEIS2 MESD MFSD1 MFSD11 MGAT1 MGAT4A MGST1
MID1IP1 MID2 MIF4GD MIMS2 MINDY1 MKI67 MKNK2 MLKL MLST8 MLX MMP14 MMP15 MMP24 MMRN2 MN1 MNDA MOB2 MOCS2 MOV10 MPC1 MPP3 MPZL2 MRAS MRFAP1 MRFAP1L1
MROH1 MRPL20 MRPL34 MRPL4 MRPL41 MRPL9 MRPS6 MSMO1 MSN MT-CO1 MT-CO2 MT-CO3 MT-CYB MT-ND3 MTCL2 MTERF2 MTFR2 MTLN MTM1 MTMR11 MTMR2 MTOR MVB12A MVD MVK
MVP MX1 MX2 MXD4 MXRA7 MYBL2 MYCN MYD88 MYL6 MYO18A MYO5C MYOM3 MYORG MYZAP NAA10 NACC1 NACC2 NADK NAGA NAGPA NALF1 NAPA NAPRT NAXE NBEAL2
NCAPH NCEH1 NCKAP1 NCKAP5L NCLN NCOA3 NDC80 NDE1 NDFIP1 NDOR1 NDRG4 NDST1 NDUFA12 NDUFA8 NDUFAF8 NDUFB7 NDUFS7 NDUFS8 NECTIN1 NECTIN2 NEDD9 NEK1 NEK2 NELFB NEMP1
NET1 NEU1 NFAT5 NFATC1 NFATC3 NFE2L2 NFKBIA NFYB NFYC NHERF1 NHERF2 NHSL2 NHSL3 NIBAN1 NIBAN2 NID1 NID2 NINJ2 NIPAL3 NLRC5 NLRP1 NME3 NMI NOP10 NOS3
NOSTRIN NOTCH1 NOVA2 NPC1 NPDC1 NPR1 NPTN NQO1 NQO2 NR2F2 NR3C1 NRGN NRM NRP2 NRROS NSDHL NSF NSFL1C NSMF NT5E NTAN1 NTHL1 NUCB1 NUCKS1 NUDT6
NUDT8 NUP160 NUP93 NXF1 NXPE3 OAF OAS1 OAS2 OAS3 ODC1 OGDH OGFR OGT ORAI1 OSBP2 OSBPL11 OSBPL7 P2RY2 PABPC1 PABPC3 PACS2 PAF1 PAK1IP1 PAK4 PALD1
PALLD PALM PALM2AKAP2 PANK2 PANK4 PAPSS1 PARD6A PARP1 PARP10 PARP12 PARP14 PARP9 PARPBP PATL1 PAX8 PBX1 PCDH1 PCDH7 PCDHGA10 PCDHGA12 PCDHGB7 PCDHGC3 PCGF2 PCGF5 PCNA
PCNT PCNX3 PCYT1A PDE12 PDIK1L PDLIM7 PDS5B PEDS1 PEDS1-UBE2V1 PEF1 PEPD PER1 PEX26 PGAP6 PGD PGM2 PGP PHACTR4 PHETA1 PHF19 PHLDA1 PHLDA2 PHLDA3 PHLPP1 PHOSPHO1
PI16 PI4KB PIAS3 PIF1 PIGM PIGQ PIGZ PIK3C2A PIK3C2B PIK3R3 PIP4K2A PIP5K1C PIR PITPNA PKD1 PKD1L1 PKM PKMYT1 PKN3 PLA2G4A PLAC9 PLAT PLBD2 PLCB1 PLCB3
PLCB4 PLCD1 PLCD3 PLCD4 PLCG2 PLCL2 PLEC PLEK2 PLEKHA6 PLEKHB2 PLEKHF1 PLEKHG1 PLEKHG5 PLEKHH3 PLEKHM1 PLEKHM2 PLEKHM3 PLEKHO2 PLK1 PLK2 PLK3 PLLP PLOD3 PLPP1 PLPP3
PLPPR2 PLVAP PLXNA4 PLXND1 PML PMP22 PNPLA6 PNPO POC1A PODXL POGLUT1 POGLUT2 POLD3 POLR2A POLR2E POLR2L POLR2M POLR3B POMGNT2 POP5 POR PORCN POU4F1 PPCDC PPDPF
PPFIBP1 PPFIBP2 PPIC PPM1D PPM1F PPM1H PPP1R14A PPP1R9B PPP5C PPT1 PPT2 PRAG1 PRC1 PRDX1 PREX1 PRICKLE1 PRICKLE4 PRKACA PRKD2 PROCR PRODH PRORP PROS1 PRR14 PRR29
PRR5 PRR5L PRXL2C PSAT1 PSMA3 PSMA6 PSMB2 PSMB3 PSMB9 PSMD11 PTBP2 PTGER4 PTGES3 PTGFRN PTGR1 PTMS PTP4A3 PTPRA PTPRG PTPRJ PTPRM PTPRR PTTG1IP PWWP2B PXK
PYGB PYHIN1 QTRT2 R3HCC1 RAB11A RAB11FIP5 RAB29 RAB3IL1 RAB5B RAB5IF RAB7A RABIF RACGAP1 RAD21 RALGAPA2 RALGAPB RAMP2 RAP1A RAP1B RAP1BL RAPGEF4 RAPGEF5 RAPH1 RARG RASGRP3
RASIP1 RASSF1 RASSF3 RASSF9 RAVER1 RBBP8 RBM14 RBM14-RBM4 RBM42 RBPMS RCAN1 RCAN3 RCBTB1 RDX RECK REEP3 REL RELCH RESF1 RETREG2 RFC2 RFC3 RFX1 RGS4 RHBDD2
RHBDF1 RHEB RHOA RHOC RHOG RIGI RILP RILPL2 RIN1 RIN2 RIOX1 RIPOR1 RITA1 RMI2 RNASE1 RNF115 RNF122 RNF125 RNF126 RNF13 RNF213 RNF26 RNF34 RNPEP RNPEPL1
ROBO1 ROGDI RP2 RPAP3 RPLP1 RPP25 RPS16 RPS6KA4 RPS6KL1 RPTOR RPUSD1 RRAGC RRAS RRM2 RRP36 RRS1 RSU1 RTL8A RTL8B RTL8C RUNDC3B RUNX1T1 RUSC1 RUSC2 RXRA
S100A10 S100A11 S100A2 S100A3 S100A4 S100A6 S1PR1 S1PR4 SACK1D SAE1 SAMD9L SAMHD1 SAPCD2 SAXO6 SBDS SCAMP2 SCAMP3 SCAMP4 SCAND1 SCARA3 SCD SCFD2 SCN1B SCN8A SCPEP1
SCRN1 SDC1 SDCBP SEC11C SEL1L3 SELENOM SELENON SELENOO SEMA3F SEMA4C SEPHS1 SEPHS2 SERPINB1 SERPINE2 SESN1 SESN2 SESN3 SETBP1 SETD1A SETD1B SETD6 SETDB2 SF3B4 SFR1 SGK1
SGMS1 SGSH SH2D3C SH3BGRL3 SH3BP2 SH3KBP1 SH3TC2 SHANK3 SHCBP1 SHE SHISA5 SHKBP1 SHROOM1 SHROOM3 SIGIRR SIGMAR1 SIN3B SIPA1 SIRT6 SKA1 SLC12A2 SLC12A7 SLC16A1 SLC16A13 SLC16A2
SLC20A1 SLC22A4 SLC25A1 SLC25A13 SLC25A19 SLC25A28 SLC26A11 SLC26A4 SLC27A4 SLC29A1 SLC29A3 SLC2A6 SLC30A4 SLC33A2 SLC35A1 SLC35A4 SLC35C1 SLC35E4 SLC35F6 SLC38A7 SLC39A3 SLC3A2 SLC40A1 SLC44A2 SLC47A1
SLC47A2 SLC48A1 SLC49A4 SLC5A3 SLC61A1 SLC71A2 SLC75A1 SLC7A6 SLC8B1 SLC9A8 SLC9A9 SLCO2A1 SLCO3A1 SLCO4A1 SLK SMAD1 SMAD9 SMAGP SMARCE1 SMC2 SMIM30 SMPD1 SNAPC5 SNCG SNTA1
SNTB2 SNX16 SNX18 SNX21 SOAT1 SOCS2 SOD1 SORBS2 SORBS3 SORT1 SOX13 SOX17 SP1 SP110 SPAAR SPACA6 SPAG9 SPATA2 SPATA20 SPIN4 SPNS1 SPNS2 SPRYD4 SPSB1 SPTAN1
SPTBN1 SQLE SREBF1 SREBF2 SRGN SRP14 SRSF10 SRSF8 SRXN1 SS18 SSBP4 SSH1 SSH2 SSX2IP ST3GAL2 ST6GALNAC1 ST6GALNAC3 ST6GALNAC4 ST8SIA6 STARD4 STARD7 STARD8 STAT3 STAT6 STEAP1
STEAP1B STIL STIM2 STING1 STMN1 STMN3 STN1 STOM STPG1 STRIP2 STRN STXBP1 SUCLA2 SUFU SULF1 SULF2 SULT1A1 SULT1A2 SULT1A3 SULT1A4 SULT1B1 SULT1E1 SUMO1 SUMO3 SUN1
SV2A SWSAP1 SYBU SYNC SYNE1 SYNE2 SYNE3 SYNJ2 SYNM SYNPO SYPL1 SYT11 SZRD1 TACC1 TACC2 TACC3 TACSTD2 TAF1C TAF4 TAGLN2 TAMALIN TANC1 TANC2 TAOK2 TAOK3
TAP1 TAPBP TBC1D1 TBC1D10A TBC1D13 TBC1D2 TBC1D20 TBCB TBP TBXA2R TCEAL1 TCF19 TCF7L2 TCIM TCIRG1 TCN2 TCTN3 TDRD7 TDRKH TEAD4 TECPR1 TECR TEDC1 TEK TEPSIN
TEX264 TFE3 TFEB TGFBR3 TGM2 THBD THEM6 THRA THSD1 TIGAR TIMELESS TIMP1 TIMP2 TINAGL1 TIPARP TIPE3 TK1 TKT TLE1 TLNRD1 TLR3 TLR4 TLX1 TM4SF1 TMBIM1
TMEM106C TMEM109 TMEM115 TMEM116 TMEM123 TMEM126B TMEM127 TMEM140 TMEM143 TMEM160 TMEM161A TMEM171 TMEM184B TMEM208 TMEM218 TMEM250 TMEM273 TMEM38A TMEM38B TMEM94 TMPO TMTC1 TMTC3 TMX4 TNFAIP1
TNFAIP2 TNFRSF1A TNFRSF1B TNFSF10 TNK2 TNS2 TNXA TNXB TOB1 TOB2 TOM1L2 TONSL TOP2A TOR3A TOR4A TP53INP1 TPCN1 TPD52L1 TPGS1 TPP2 TPST2 TPX2 TRAFD1 TRAK1 TRAM2
TRAPPC9 TREX1 TRIM16 TRIM16L TRIM2 TRIM25 TRIM26 TRIM3 TRIM47 TRIM56 TRIM65 TRIM7 TRIOBP TRMT61A TRNP1 TROAP TRPV2 TSC2 TSC22D1 TSC22D3 TSEN54 TSHZ3 TSPAN14 TSPAN18 TSPAN5
TSPAN7 TSPO TSPYL4 TTC19 TTC27 TTC28 TTC7A TTYH3 TUBA4A TUBB4B TUBG2 TUBGCP5 TUBGCP6 TWIST2 TYMS TYRO3 TYSND1 TYW2 UAP1L1 UBAC1 UBE2C UBE2F UBE2J1 UBE2J2 UBE2L3
UBE2L5 UBE2L6 UBN1 UBR2 UBR4 UBXN11 UCHL1 UFD1 UHRF1 UHRF2 ULK1 UNC119B UNC13D UNKL UPP1 USF1 USF2 USP1 USP21 USP32 USP6 VAC14 VAMP1 VANGL1 VAT1
VDAC3 VGLL4 VIPR1 VPS13D VPS26A VPS29 VPS37B VPS50 VSIR VTI1A VWCE WARS1 WASHC2A WASHC2C WASHC5 WBP1L WBP2 WDHD1 WDR26 WDR91 WDSUB1 WIZ WNK1 WNT9A WWP2
XPR1 YAP1 YARS1 YIF1B YWHAH ZBTB2 ZBTB40 ZBTB46 ZBTB49 ZBTB7A ZBTB7B ZC3H12C ZC3H3 ZC3HC1 ZCCHC14 ZCCHC24 ZDHHC17 ZDHHC20 ZDHHC8 ZEB1 ZEB2 ZFAND2B ZFAT ZFP36L1 ZFP36L2
ZFTA ZFYVE26 ZFYVE28 ZMIZ1 ZMIZ2 ZMPSTE24 ZNF185 ZNF205 ZNF219 ZNF276 ZNF318 ZNF319 ZNF326 ZNF358 ZNF362 ZNF366 ZNF367 ZNF407 ZNF423 ZNF436 ZNF438 ZNF467 ZNF503 ZNF598 ZNF608
ZNF689 ZNF697 ZNF706 ZNFX1 ZNHIT2 ZNRF1 ZNRF2 ZWINT
